POLL
Homo sapiens, miEAA, miRTarBase mature

microRNAs (79):
hsa-let-7a-5p, hsa-let-7b-5p, hsa-let-7c-5p, hsa-let-7d-5p, hsa-let-7e-5p, hsa-let-7f-5p, hsa-let-7g-5p, hsa-let-7i-5p, hsa-miR-1231, hsa-miR-125a-3p, hsa-miR-129-5p, hsa-miR-1294, hsa-miR-134-3p, hsa-miR-145-3p, hsa-miR-1914-5p, hsa-miR-193b-5p, hsa-miR-202-3p, hsa-miR-204-3p, hsa-miR-24-3p, hsa-miR-27a-5p, hsa-miR-29a-5p, hsa-miR-3120-5p, hsa-miR-3154, hsa-miR-3156-3p, hsa-miR-3157-5p,
hsa-miR-3170, hsa-miR-3179, hsa-miR-3184-5p, hsa-miR-3192-3p, hsa-miR-3192-5p, hsa-miR-34a-5p, hsa-miR-34c-5p, hsa-miR-3529-5p, hsa-miR-379-5p, hsa-miR-3920, hsa-miR-3927-3p, hsa-miR-3934-3p, hsa-miR-3934-5p, hsa-miR-3936, hsa-miR-423-5p, hsa-miR-4265, hsa-miR-4268, hsa-miR-4296, hsa-miR-4301, hsa-miR-4314, hsa-miR-4322, hsa-miR-4421, hsa-miR-4448, hsa-miR-4451, hsa-miR-4458,
hsa-miR-449a, hsa-miR-449b-5p, hsa-miR-4500, hsa-miR-4646-5p, hsa-miR-4650-3p, hsa-miR-4651, hsa-miR-4688, hsa-miR-4710, hsa-miR-4762-3p, hsa-miR-486-3p, hsa-miR-532-3p, hsa-miR-5699-3p, hsa-miR-596, hsa-miR-608, hsa-miR-619-5p, hsa-miR-6506-5p, hsa-miR-6743-5p, hsa-miR-6748-3p, hsa-miR-6749-3p, hsa-miR-6772-3p, hsa-miR-6782-5p, hsa-miR-6831-5p, hsa-miR-6832-5p, hsa-miR-6855-5p, hsa-miR-6890-5p,
hsa-miR-764, hsa-miR-7855-5p, hsa-miR-885-3p, hsa-miR-98-5p
